Pathway: Mono-unsaturated fatty acid beta-oxidation
Species: Homo sapiens
Database: EHMN, ConsensusPathDB

Genes (21):
- ACSL5 (acyl-CoA synthetase long chain family member 5)
- ACADM (acyl-CoA dehydrogenase medium chain)
- EHHADH (enoyl-CoA hydratase and 3-hydroxyacyl CoA dehydrogenase)
- ACADSB (acyl-CoA dehydrogenase short/branched chain)
- ECHS1 (enoyl-CoA hydratase, short chain 1)
- HSD17B4 (hydroxysteroid 17-beta dehydrogenase 4)
- HADH (hydroxyacyl-CoA dehydrogenase)
- ACSL1 (acyl-CoA synthetase long chain family member 1)
- ACOX3 (acyl-CoA oxidase 3, pristanoyl)
- ACSL6 (acyl-CoA synthetase long chain family member 6)
- ACSL3 (acyl-CoA synthetase long chain family member 3)
- HADHA (hydroxyacyl-CoA dehydrogenase trifunctional multienzyme complex subunit alpha)
- ACOX1 (acyl-CoA oxidase 1)
- DBI (diazepam binding inhibitor, acyl-CoA binding protein)
- ACAA2 (acetyl-CoA acyltransferase 2)
- SLC27A2 (solute carrier family 27 member 2)
- HSD17B10 (hydroxysteroid 17-beta dehydrogenase 10)
- ACSL4 (acyl-CoA synthetase long chain family member 4)
- HADHB (hydroxyacyl-CoA dehydrogenase trifunctional multienzyme complex subunit beta)
- ACADL (acyl-CoA dehydrogenase long chain)
- ACAA1 (acetyl-CoA acyltransferase 1)
